Organism: Sus scrofa
Source: Gene Ontology annotations
Aspect: molecular function
Evidence codes: IBA biological aspect of ancestor; IEA electronic annotation

Genes annotated directly (6):
- KDR (kinase insert domain receptor): enables, IEA; IBA
- PDGFRA: enables, IEA
- FLT1 (fms related receptor tyrosine kinase 1): enables, IEA; IBA
- NRP1 (neuropilin 1): enables, IEA; IBA
- FLT4 (fms related receptor tyrosine kinase 4): enables, IBA; IEA
- NRP2 (neuropilin 2): enables, IEA

GO term: vascular endothelial growth factor receptor activity
Combining with a vascular endothelial growth factor (VEGF) receptor ligand and transmitting the signal across the plasma membrane to initiate a change in cell activity.
Identifier: GO:0005021
Synonyms: vascular endothelial growth factor E-activated receptor activity; vascular endothelial growth factor-activated receptor activity; VEGF receptor activity; VEGF-activated receptor activity; VEGFR activity
Parent terms: is a transmembrane receptor protein tyrosine kinase activity
